Organism: Homo sapiens
Source: Alliance of Genome Resources disease annotations
Evidence codes: IAGP association of genotype and phenotype; IEA electronic annotation

Associated genes (1):
- FGFR2 (fibroblast growth factor receptor 2): implicated, IAGP | implicated via orthology, IEA based on Fgfr2 (Mmu)

Disease: Beare-Stevenson cutis gyrata syndrome
A syndrome that is characterized by cutis gyrata, acanthosis nigricans and craniosynostosis, has material basis in heterozygous mutation in the FGFR2 gene on chromosome 10q26.
Identifier: DOID:0050660
Synonyms: Beare-Stevenson syndrome; BSTVS; cutis gyrata syndrome of Beare and Stevenson; cutis gyrata syndrome of Beare-Stevenson
Parent terms: is a autosomal dominant disease; is a syndrome; is a craniosynostosis; is a scalp dermatosis; is a acanthosis nigricans; is a Skin Abnormalities
